Organism: Homo sapiens
Source: miEAA, NPInter precursor

microRNAs (1):
- hsa-mir-181d

microRNA set: NONHSAG023666
